GO term: positive regulation of T cell differentiation
Species: Mus musculus
Database: Gene Ontology annotations
Description: Any process that activates or increases the frequency, rate or extent of T cell differentiation.
Identifier: GO:0045582
Synonyms: positive regulation of T lymphocyte differentiation; positive regulation of T-cell differentiation; positive regulation of T-lymphocyte differentiation; up regulation of T cell differentiation; up-regulation of T cell differentiation; upregulation of T cell differentiation
Parent terms: is a regulation of T cell differentiation; is a positive regulation of lymphocyte differentiation; is a positive regulation of T cell activation
Regulates: positively regulates T cell differentiation
Child terms with annotated genes: positive regulation of T cell differentiation in thymus (12); positive regulation of memory T cell differentiation (4); positive regulation of cytotoxic T cell differentiation (3); positive regulation of gamma-delta T cell differentiation (11); positive regulation of regulatory T cell differentiation (22); positive regulation of alpha-beta T cell differentiation (54); positive regulation of pro-T cell differentiation (1)
Aspect: biological process
Evidence codes: IBA biological aspect of ancestor; IDA direct assay; IEA electronic annotation; IGI genetic interaction; IMP mutant phenotype; ISO sequence orthology; ISS sequence or structural similarity; NAS non-traceable author statement

Genes annotated directly (42):
- Actb (actin, beta): involved in, NAS PMID:12110891
- Actl6a (actin-like 6A): involved in, NAS PMID:12110891
- Actl6b (actin-like 6B): involved in, NAS PMID:12110891
- Ada (adenosine deaminase): acts upstream of or within, IMP (occurs in liver; positively regulates T cell differentiation) PMID:7731963; IMP (occurs in thymus; positively regulates T cell differentiation) PMID:9478961
- Arid1a (AT-rich interaction domain 1A): involved in, NAS PMID:12110891
- Arid2 (AT-rich interaction domain 2): involved in, NAS PMID:12110891
- Bad (BCL2-associated agonist of cell death): acts upstream of or within, IMP PMID:12431371
- Brd7 (bromodomain containing 7): involved in, NAS PMID:12110891
- Cd27 (CD27 antigen): involved in, NAS PMID:11728341; IEA
- Cd74 (CD74 antigen (invariant polypeptide of major histocompatibility complex, class II antigen-associated)): acts upstream of or within, IMP PMID:7679955; IMP PMID:8598040; IMP PMID:9432982
- Cyld (CYLD lysine 63 deubiquitinase): acts upstream of or within, IMP PMID:16501569
- Gata3 (GATA binding protein 3): involved in, IDA PMID:20696860
- H2-Aa (histocompatibility 2, class II antigen A, alpha): acts upstream of or within, IDA PMID:8598041
- H2-DMa (histocompatibility 2, class II, locus DMa): acts upstream of or within, IMP PMID:8598040; IMP PMID:8598041; IMP PMID:8638109; IMP PMID:9432982
- Il12a (interleukin 12a): acts upstream of or within, IGI with Il36b PMID:22968459
- Il1rl2 (interleukin 1 receptor-like 2): acts upstream of or within, IMP PMID:22968459
- Il2 (interleukin 2): involved in, ISO
- Il2ra (interleukin 2 receptor, alpha chain): involved in, ISO; IEA
- Il36b (interleukin 36B): acts upstream of or within, IGI with Il12a PMID:22968459 | involved in, IBA
- Il4 (interleukin 4): involved in, ISO
- Il7 (interleukin 7): acts upstream of or within, IDA PMID:12431371
- Mdk (midkine): involved in, IMP PMID:28183532
- Pbrm1 (polybromo 1): involved in, NAS PMID:12110891
- Phf10 (PHD finger protein 10): involved in, NAS PMID:12110891
- Pik3r6 (phosphoinositide-3-kinase regulatory subunit 6): involved in, IMP PMID:12707323
- Ptprc (protein tyrosine phosphatase receptor type C): acts upstream of or within, IMP PMID:8666928
- Rag1 (recombination activating 1): involved in, IMP PMID:1547488
- Rhoh (ras homolog family member H): involved in, IEA; ISO
- Skint1 (selection and upkeep of intraepithelial T cells 1): acts upstream of or within, IDA (occurs in thymus; positively regulates T cell differentiation) PMID:21300860
- Smarca2 (SWI/SNF related BAF chromatin remodeling complex subunit ATPase 2): involved in, NAS PMID:12110891
- Smarca4 (SWI/SNF related, matrix associated, actin dependent regulator of chromatin, subfamily a, member 4): involved in, NAS PMID:12110891
- Smarcb1 (SWI/SNF related BAF chromatin remodeling complex subunit B1): involved in, NAS PMID:12110891
- Smarcc1 (SWI/SNF related BAF chromatin remodeling complex subunit C1): involved in, NAS PMID:12110891
- Smarcc2 (SWI/SNF related BAF chromatin remodeling complex subunit C2): involved in, NAS PMID:12110891
- Smarcd1 (SWI/SNF related BAF chromatin remodeling complex subunit D1): involved in, NAS PMID:12110891
- Smarcd2 (SWI/SNF related BAF chromatin remodeling complex subunit D2): involved in, NAS PMID:12110891
- Smarcd3 (SWI/SNF related BAF chromatin remodeling complex subunit D3): involved in, NAS PMID:12110891
- Smarce1 (SWI/SNF related BAF chromatin remodeling complex subunit E1): involved in, NAS PMID:12110891
- Xbp1 (X-box binding protein 1): involved in, ISS; ISO
- Zap70 (zeta-chain (TCR) associated protein kinase): acts upstream of or within, IMP (positively regulates T cell differentiation) PMID:9208839; ISO
- Zbtb1 (zinc finger and BTB domain containing 1): involved in, IMP PMID:22201126
- Zmiz1 (zinc finger, MIZ-type containing 1): involved in, IMP PMID:26522984

Complexes and other annotated entities (10):
- Polybromo-associated SWI/SNF ATP-dependent chromatin remodeling complex, ACTL6A variant: involved in, NAS PMID:12110891
- Polybromo-associated SWI/SNF ATP-dependent chromatin remodeling complex, ACTL6B variant: involved in, NAS PMID:12110891
- SWI/SNF ATP-dependent chromatin remodeling complex, ACTL6A-ARID1A-SMARCA2 variant: involved in, NAS PMID:12110891
- SWI/SNF ATP-dependent chromatin remodeling complex, ACTL6A-ARID1A-SMARCA4 variant: involved in, NAS PMID:12110891
- SWI/SNF ATP-dependent chromatin remodeling complex, ACTL6A-ARID1B-SMARCA2 variant: involved in, NAS PMID:12110891
- SWI/SNF ATP-dependent chromatin remodeling complex, ACTL6A-ARID1B-SMARCA4 variant: involved in, NAS PMID:12110891
- SWI/SNF ATP-dependent chromatin remodeling complex, ACTL6B-ARID1A-SMARCA2 variant: involved in, NAS PMID:12110891
- SWI/SNF ATP-dependent chromatin remodeling complex, ACTL6B-ARID1A-SMARCA4 variant: involved in, NAS PMID:12110891
- SWI/SNF ATP-dependent chromatin remodeling complex, ACTL6B-ARID1B-SMARCA2 variant: involved in, NAS PMID:12110891
- SWI/SNF ATP-dependent chromatin remodeling complex, ACTL6B-ARID1B-SMARCA4 variant: involved in, NAS PMID:12110891

Further genes annotated to more specific terms (84):
Tgfbr2, Cd1d1, Nfkbid, Il7r, Lck, Lgals9, Ap3b1, 4930438A08Rik, Il6, Gpr65, Sox4, Gimap3, Runx3, Pnp, Sox13, Il2rg, Adam8, Shh, Stat5b, Foxo3, Malt1, Sox12, Cd83, Shb, Mir326,
Zbtb7b, Il4ra, Tnfsf9, Ep300, Socs1, Runx1, Gli3, Stat5a, Kat5, Ccl19, Ripk2, Il4i1, Ambra1, Nfkbiz, Vnn1, Bcl6, Gimap5, Cd46, Ccr7, Ap3d1, Ikzf1, Tespa1, Zfp609, Btn2a2, Carmil2,
Hsp90aa1, Sash3, Lef1, Sart1, Nkap, Lao1, Socs5, Prkcz, Ccr2, Il23a, Anxa1, Rasgrp1, Cbfb, Brd4, Itpkb, Syk, Nlrp3, Ihh, Rara, Hlx, Brd2, Pck1, Tnfsf4, Klhl25, Irf1,
Opa1, Tgfb1, Nckap1l, Vsir, Foxp3, Egr3, Dusp10, Rhoa, Il18
